Set: MAP3K13
Species: Homo sapiens
Database: Harmonizome dataset KEA Substrates of Kinases
Description: mitogen-activated protein kinase kinase kinase 13. The protein encoded by this gene is a member of serine/threonine protein kinase family. This kinase contains a dual leucine-zipper motif, and has been shown to form dimers/oligomers through its leucine-zipper motif. This kinase can phosphorylate and activate MAPK8/JNK, MAP2K7/MKK7, which suggests a role in the JNK signaling pathway. [provided by RefSeq, Jul 2008] (NCBI Entrez Gene Database, 9175)
Link: http://www.ncbi.nlm.nih.gov/gene/9175
Set type: kinase
Association: substrate-kinase associations from low-throughput or high-throughput phosphoproteomics data
Measurement: association by data aggregation

Genes (1):
IKBKB
